# heart disease

Organism: Homo sapiens
Source: Alliance of Genome Resources disease annotations
Further genes annotated only to more specific terms: 1183
Evidence codes: IAGP association of genotype and phenotype; IDA direct assay; IEA electronic annotation; IEP expression pattern; IMP mutant phenotype

A cardiovascular system disease that involves the heart.

Associated genes (467):
- PTGER2: implicated via orthology, IEA based on Ptger2 (Rno)
- MIR222: marker, IEP PMID:29255073
- KLF15: marker via orthology, IEA based on Klf15 (Rno)
- MLYCD: marker via orthology, IEA based on Mlycd (Rno)
- ENPP1: implicated, IAGP PMID:21602183
- AVPR1A: implicated via orthology, IEA based on Avpr1a (Rno)
- PTGIR: implicated via orthology, IEA based on Ptgir (Rno)
- MED13: marker via orthology, IEA based on Med13 (Rno)
- F2: marker, IEP PMID:16649726; IEP PMID:21496882
- ACOT2: marker via orthology, IEA based on Acot2 (Rno)
- HMGB1: implicated, IMP PMID:23708738
- GSR: marker via orthology, IEA based on Gsr (Rno)
- DRD2: implicated via orthology, IEA based on Drd2 (Rno)
- HSPD1: marker via orthology, IEA based on Hspd1 (Rno) | implicated, IDA PMID:12059985
- GPI: implicated via orthology, IEA based on Pgi (Dme)
- SOX13: implicated via orthology, IEA based on Sox102F (Dme)
- AGTRAP: marker via orthology, IEA based on Agtrap (Rno)
- TRIM44: marker, IEP PMID:35855640 | implicated via orthology, IEA based on Trim44 (Rno) | marker via orthology, IEA based on Trim44 (Rno)
- CYP11A1 (cytochrome P450 family 11 subfamily A member 1): marker via orthology, IEA based on Cyp11a1 (Rno)
- KLK1: implicated, IDA PMID:17137568
- PDE9A: implicated via orthology, IEA based on Pde9a (Rno)
- NPPB: marker via orthology, IEA based on Nppb (Rno) | marker, IEP PMID:22087201; IEP PMID:22038201; IEP PMID:17118955
- CAV1: marker via orthology, IEA based on Cav1 (Rno)
- GPX1: marker, IEP PMID:28298473
- ADRB2: implicated, IMP PMID:11527135; IAGP PMID:12682000; IAGP PMID:17178264
- FZD2 (frizzled class receptor 2): marker via orthology, IEA based on Fzd2 (Rno)
- PRKCD: implicated via orthology, IEA based on Prkcd (Rno)
- SLC9A3: implicated via orthology, IEA based on Slc9a3 (Rno)
- LEPR (leptin receptor): implicated, IAGP PMID:29848931; IAGP PMID:19337797 | implicated via orthology, IEA based on Lepr (Rno)
- PGF: marker, IEP PMID:18192038
- MMP9: marker via orthology, IEA based on Mmp9 (Rno)
- BAX: marker via orthology, IEA based on Bax (Rno)
- PPP3CA: implicated via orthology, IEA based on Ppp3ca (Rno)
- IGFALS: implicated, IDA PMID:15521962
- ATP2A2: marker via orthology, IEA based on Atp2a2 (Rno) | implicated via orthology, IEA based on Atp2a2 (Rno), SERCA (Dme)
- MIR155: marker, IEP PMID:31866771
- HMGCR: implicated, IMP PMID:15809366
- EGFR: implicated via orthology, IEA based on Egfr (Rno)
- DMD: implicated via orthology, IEA based on Dmd (Rno)
- RHOA: marker via orthology, IEA based on Rhoa (Rno)
- FADS1 (fatty acid desaturase 1): marker via orthology, IEA based on Fads1 (Rno)
- MTHFR: implicated, IAGP PMID:25664255
- RAC1: implicated via orthology, IEA based on Rac1 (Rno)
- GSTM5: marker via orthology, IEA based on Gstm2 (Rno)
- TGM2: implicated via orthology, IEA based on Tgm2 (Rno)
- NFE2L2: marker via orthology, IEA based on Nfe2l2 (Rno)
- GPX4: marker, IEP PMID:28298473
- APLN: marker via orthology, IEA based on Apln (Rno)
- NOS1: marker via orthology, IEA based on Nos1 (Rno)
- MYH6 (myosin heavy chain 6): marker via orthology, IEA based on Myh6 (Rno)
- EIF4E: implicated via orthology, IEA based on Eif4e (Rno)
- PDE1A: marker via orthology, IEA based on Pde1a (Rno)
- FBN1: implicated via orthology, IEA based on Fbn1 (Mmu) | marker via orthology, IEA based on Fbn1 (Rno)
- IGFBP5: implicated, IDA PMID:15521962
- CNOT6: implicated via orthology, IEA based on twin (Dme)
- TTN: implicated via orthology, IEA based on Ttn (Rno)
- ADA: marker, IEP PMID:17259686
- SERPINF2: marker, IEP PMID:15771120
- AHR: marker via orthology, IEA based on Ahr (Rno)
- UCP2: marker via orthology, IEA based on Ucp2 (Rno)
- RPS6KB1: marker via orthology, IEA based on Rps6kb1 (Rno)
- KCNE2: marker via orthology, IEA based on Kcne2 (Rno)
- A2M: marker, IEP PMID:20005173 | implicated via orthology, IEA based on A2m (Rno)
- CORIN: marker via orthology, IEA based on Corin (Rno) | implicated, IAGP PMID:17485366
- SIRT1: marker via orthology, IEA based on Sirt1 (Rno)
- GHSR: marker via orthology, IEA based on Ghsr (Rno)
- PCSK9: implicated, IAGP PMID:16554528
- TNNI3: implicated via orthology, IEA based on wupA (Dme)
- APOA4: implicated, IAGP PMID:12676816
- MLXIPL: implicated, IAGP PMID:29848931
- CASP8: marker via orthology, IEA based on Casp8 (Rno)
- CASP12: marker via orthology, IEA based on Casp12 (Rno)
- BAD: implicated via orthology, IEA based on Bad (Rno)
- DUSP5 (dual specificity phosphatase 5): marker via orthology, IEA based on Dusp5 (Rno)
- GGT1: marker, IEP PMID:16772340
- APOE: implicated, IAGP PMID:17006673; IAGP PMID:11862316
- KCNK2: marker via orthology, IEA based on Kcnk2 (Rno)
- CD14: marker, IEP PMID:10831941
- CTF1: marker, IEP PMID:15716706
- MGP: implicated, IDA PMID:16973975
- CRYAB: implicated via orthology, IEA based on Cryab (Rno)
- SERPINA1: implicated, IAGP PMID:10063411
- FTO: implicated, IAGP PMID:20362563; IAGP PMID:26555680
- AGTR1: implicated via orthology, IEA based on Agtr1a (Rno) | marker via orthology, IEA based on Agtr1a (Rno), Agtr1b (Rno) | implicated, IAGP PMID:15612584; IAGP PMID:9456365; IMP PMID:10639182; 1 more
- GP6: marker, IEP PMID:20049463; IEP PMID:17340467; IEP PMID:20071043 | implicated, IDA PMID:31783053
- PTH: marker, IEP PMID:23168286 | implicated, IDA PMID:22647434
- CD38: implicated via orthology, IEA based on Cd38 (Rno)
- NOTCH1: marker via orthology, IEA based on Notch1 (Rno)
- HSPB7: implicated via orthology, IEA based on hspb7 (Dre)
- UCN: marker via orthology, IEA based on Ucn (Rno)
- EDNRA: marker, IEP PMID:14729387
- MYH15: implicated, IAGP PMID:18073581
- SRSF1: marker via orthology, IEA based on Srsf1 (Rno)
- CYP2J2: implicated, IAGP PMID:17429317
- IGF1R: implicated via orthology, IEA based on Igf1r (Rno)
- ACE2: implicated, IAGP PMID:18753062 | marker via orthology, IEA based on Ace2 (Rno)
- MIR223: implicated via orthology, IEA based on Mir223 (Rno)
- ALB: marker, IEP PMID:15850960; IEP PMID:20716836
- KCNK18: implicated via orthology, IEA based on sand (Dme)
- CNOT6L: implicated via orthology, IEA based on twin (Dme)
- HAND2: marker via orthology, IEA based on Hand2 (Rno)
- ADM: implicated via orthology, IEA based on Adm (Rno) | marker, IEP PMID:15350700
- CASP3: marker via orthology, IEA based on Casp3 (Rno)
- STAT3: marker via orthology, IEA based on Stat3 (Rno)
- MIR499A: marker via orthology, IEA based on Mir499a (Rno)
- MMP1: implicated, IAGP PMID:14499230
- ALDH2: marker via orthology, IEA based on Aldh2 (Rno)
- NRF1: marker via orthology, IEA based on Nrf1 (Rno)
- HFE: implicated, IAGP PMID:11545759
- PDE3A: marker via orthology, IEA based on Pde3a (Rno)
- PLEKHA7: implicated via orthology, IEA based on Plekha7 (Rno)
- OPRK1: marker via orthology, IEA based on Oprk1 (Rno)
- NPY: marker, IEP PMID:20543711
- CDKN1B: marker via orthology, IEA based on Cdkn1b (Rno)
- TBX21: marker via orthology, IEA based on Tbx21 (Rno)
- PRKAA2: marker via orthology, IEA based on Prkaa2 (Rno)
- H19: marker, IEP PMID:35139769 | marker via orthology, IEA based on H19 (Rno)
- ITGB3: implicated, IAGP PMID:10583927
- S100A1: implicated via orthology, IEA based on S100a1 (Rno) | marker, IEP PMID:10924368
- IL6: marker, IEP PMID:32178736 | marker via orthology, IEA based on Il6 (Rno)
- MTOR: implicated via orthology, IEA based on Mtor (Rno)
- FN1 (fibronectin 1): marker via orthology, IEA based on Fn1 (Rno)
- CASP9: marker via orthology, IEA based on Casp9 (Rno)
- NUCLEOLIN: marker via orthology, IEA based on Nucleolin (Rno)
- SRF (serum response factor): implicated, IDA PMID:12909581
- MIR30E: marker via orthology, IEA based on Mir30e (Rno)
- ERRFI1: implicated via orthology, IEA based on Errfi1 (Rno)
- PLAU: implicated via orthology, IEA based on Plau (Rno)
- TOMM70: marker via orthology, IEA based on Tomm70 (Rno)
- FLT1: marker, IEP PMID:16139132
- NOS2: marker, IEP PMID:36937936
- EP300: marker via orthology, IEA based on Ep300 (Rno)
- HAMP: marker via orthology, IEA based on Hamp (Rno)
- BDKRB2: marker via orthology, IEA based on Bdkrb2 (Rno)
- CCN2: implicated via orthology, IEA based on Ccn2 (Rno)
- ATP2A1: implicated via orthology, IEA based on SERCA (Dme)
- HSF1: implicated via orthology, IEA based on Hsf1 (Rno)
- PRKCE (protein kinase C epsilon): implicated via orthology, IEA based on Prkce (Rno)
- FADS2: marker via orthology, IEA based on Fads2 (Rno)
- SLC1A5 (solute carrier family 1 member 5): marker via orthology, IEA based on Slc1a5 (Rno)
- GPT: marker via orthology, IEA based on Gpt (Rno)
- PPARA: implicated, IAGP PMID:11864924
- MC4R (melanocortin 4 receptor): implicated via orthology, IEA based on Mc4r (Rno)
- CYBA: implicated, IAGP PMID:10488959
- CDH5: marker via orthology, IEA based on Cdh5 (Rno)
- GHRL: implicated, IDA PMID:16626506 | marker via orthology, IEA based on Ghrl (Rno)
- ANK2: implicated, IAGP PMID:12571597
- SERPINF1 (serpin family F member 1): marker, IEP PMID:11045282
- CYP11B2: implicated, IAGP PMID:9494027
- CCN1: implicated, IAGP PMID:33906697
- CSF3: implicated, IDA PMID:18676396
- MIR21 (microRNA 21): marker, IEP PMID:31866771
- RCAN1: implicated via orthology, IEA based on Rcan1 (Rno)
- ANXA2P2: marker via orthology, IEA based on Anxa2 (Rno)
- HSPA1A: implicated, IAGP PMID:19333379; IAGP PMID:21849784
- EDN1: marker via orthology, IEA based on Edn1 (Rno)
- TBX2: implicated, IAGP PMID:30262811; IAGP PMID:30525309
- AGXT2: implicated, IAGP PMID:24834905
- RAMP2: marker via orthology, IEA based on Ramp2 (Rno)
- CMA1: implicated, IMP PMID:14620933
- MMP7: marker via orthology, IEA based on Mmp7 (Rno)
- JAK2: marker via orthology, IEA based on Jak2 (Rno)
- MIR145: marker, IEP PMID:32178736 | marker via orthology, IEA based on Mir145 (Rno)
- PHACTR1: implicated, IAGP PMID:22152955 | marker, IEP PMID:32857129
- KRAS (KRas proto-oncogene, GTPase): implicated via orthology, IEA based on Ras85D (Dme)
- RFC1: marker via orthology, IEA based on Rfc1 (Rno)
- CAT: marker via orthology, IEA based on Cat (Rno)
- DSC2: marker via orthology, IEA based on Dsc2 (Rno)
- KCNE1: marker via orthology, IEA based on Kcne1 (Rno)
- TAC1 (tachykinin precursor 1): implicated via orthology, IEA based on Tac1 (Rno)
- ITGAV: implicated, IDA PMID:11997283
- ACTA1: marker via orthology, IEA based on Acta1 (Rno)
- GSTM1: marker via orthology, IEA based on Gstm2 (Rno)
- STOX1: implicated, IMP PMID:26758611
- BMP10: marker via orthology, IEA based on Bmp10 (Rno)
- LIPC: implicated, IAGP PMID:16570154
- NME1: marker via orthology, IEA based on Nme1 (Rno)
- SLC25A4: implicated via orthology, IEA based on Slc25a4 (Rno) | marker, IEP PMID:16501242
- CXCR4: implicated via orthology, IEA based on Cxcr4 (Rno)
- SLC9A1: implicated via orthology, IEA based on Slc9a1 (Rno)
- SELP (selectin P): marker, IEP PMID:11597943
- VEGFA: marker via orthology, IEA based on Vegfa (Rno) | marker, IEP PMID:16139132
- TXNIP: implicated via orthology, IEA based on Txnip (Rno)
- MIR208A: implicated via orthology, IEA based on Mir208a (Rno)
- F13A1 (coagulation factor XIII A chain): implicated, IAGP PMID:11391716
- ITGAM: marker, IEP PMID:20876457
- PPP3R1: implicated, IAGP PMID:16209992; IDA PMID:16688406 | implicated via orthology, IEA based on Ppp3r1 (Rno)
- SMARCD3: marker via orthology, IEA based on Smarcd3 (Rno)
- UGCG: marker via orthology, IEA based on Ugcg (Rno)
- CNOT4: implicated via orthology, IEA based on Cnot4 (Dme)
- MIR30B: marker via orthology, IEA based on Mir30b (Rno)
- HDAC5: marker via orthology, IEA based on Hdac5 (Rno)
- KDR (kinase insert domain receptor): marker, IEP PMID:16139132
- SPP1: implicated, IDA PMID:16421174
- TIMP1: marker via orthology, IEA based on Timp1 (Rno)
- MEIS1: marker, IEP PMID:26597775
- KCNJ8: marker via orthology, IEA based on Kcnj8 (Rno)
- CNOT1: implicated via orthology, IEA based on Not1 (Dme)
- PPP3CB (protein phosphatase 3 catalytic subunit beta): implicated, IDA PMID:16688406 | implicated via orthology, IEA based on Ppp3cb (Rno)
- HAS1: marker via orthology, IEA based on Has1 (Rno)
- AKR1B1: implicated via orthology, IEA based on Akr1b1 (Rno)
- MAP1LC3A (microtubule associated protein 1 light chain 3 alpha): marker via orthology, IEA based on Map1lc3a (Rno)
- MAPK1: implicated via orthology, IEA based on Mapk1 (Rno)
- SOD2: implicated via orthology, IEA based on Sod2 (Rno)
- EDNRB: marker, IEP PMID:14729387
- ADAMTS13: marker, IEP PMID:12670342
- MYC: implicated via orthology, IEA based on Myc (Rno)
- NRAS: implicated via orthology, IEA based on Ras85D (Dme)
- PENK: marker via orthology, IEA based on Penk (Rno)
- IGF1: marker via orthology, IEA based on Igf1 (Rno) | implicated, IDA PMID:15521962 | marker, IEP PMID:16793032
- GSN (gelsolin): marker via orthology, IEA based on Gsn (Rno)
- AGER: implicated, IAGP PMID:15896660 | marker via orthology, IEA based on Ager (Rno) | marker, IEP PMID:23396398; IEP PMID:20685687; IEP PMID:21470837; 1 more
- MTR: implicated, IAGP PMID:15202865
- NOX4: marker via orthology, IEA based on Nox4 (Rno)
- MAP3K7: marker via orthology, IEA based on Map3k7 (Rno)
- FOXO3: marker via orthology, IEA based on Foxo3 (Rno)
- EIF4G1: marker via orthology, IEA based on Eif4g1 (Rno)
- EIF4EBP1: implicated via orthology, IEA based on Eif4ebp1 (Rno)
- SLC7A5: marker via orthology, IEA based on Slc7a5 (Rno)
- BECN1: marker via orthology, IEA based on Becn1 (Rno)
- SFRP4: marker via orthology, IEA based on Sfrp4 (Rno)
- MB: implicated, IDA PMID:15976963; IDA PMID:15762290 | implicated via orthology, IEA based on Mb (Rno)
- PECAM1: marker, IEP PMID:22336504
- PBRM1: marker via orthology, IEA based on Pbrm1 (Rno)
- MUC1: marker, IEP PMID:19856476
- OGT: marker via orthology, IEA based on Ogt (Rno)
- CCND2: marker via orthology, IEA based on Ccnd2 (Rno)
- ME2 (malic enzyme 2): marker via orthology, IEA based on Me2 (Rno)
- GRK2: marker via orthology, IEA based on Grk2 (Rno) | marker, IEP PMID:15097244
- F12: marker, IEP PMID:18021303
- COX5B: marker via orthology, IEA based on Cox5b (Rno)
- MIF (macrophage migration inhibitory factor): marker via orthology, IEA based on Mif (Rno)
- OGG1: implicated, IAGP PMID:23368530
- ADRB1: implicated via orthology, IEA based on Adrb1 (Rno) | marker, IEP PMID:8181801 | implicated, IMP PMID:11527135
- RBP4 (retinol binding protein 4): marker, IEP PMID:23584360; IEP PMID:25437889; IEP PMID:32449048
- GP1BA: implicated, IAGP PMID:14592833
- SERPINE1: marker via orthology, IEA based on Serpine1 (Rno)
- BDKRB1 (bradykinin receptor B1): marker via orthology, IEA based on Bdkrb1 (Rno)
- GDF1: marker, IEP PMID:25726944
- CX3CR1: implicated, IAGP PMID:11532900; IAGP
- DLL4: marker via orthology, IEA based on Dll4 (Rno)
- AGT: implicated via orthology, IEA based on Agt (Rno)
- CETP: implicated, IAGP PMID:29848931
- MTPN: marker via orthology, IEA based on Mtpn (Rno)
- PDE5A: implicated via orthology, IEA based on Pde5a (Rno) | marker, IEP PMID:17606845
- RBM10: marker via orthology, IEA based on Rbm10 (Rno)
- BCL2: marker via orthology, IEA based on Bcl2 (Rno)
- PDGFRB: marker via orthology, IEA based on Pdgfrb (Rno)
- PRKCB: implicated via orthology, IEA based on Prkcb (Rno)
- CAMK2D: marker via orthology, IEA based on Camk2d (Rno)
- DYRK1A: marker via orthology, IEA based on Dyrk1a (Rno)
- HMOX1: marker via orthology, IEA based on Hmox1 (Rno) | marker, IEP PMID:14587309; IEP PMID:15869055 | implicated, IAGP PMID:15064108
- YY1: implicated via orthology, IEA based on Yy1 (Rno)
- NOS3: marker via orthology, IEA based on Nos3 (Rno) | implicated, IAGP PMID:15007011
- ROCK2: implicated via orthology, IEA based on Rock2 (Rno)
- PPARG: implicated via orthology, IEA based on Pparg (Rno)
- LPA: marker, IEP PMID:22056596
- S1PR1: implicated via orthology, IEA based on S1pr1 (Rno)
- CRHR2: marker via orthology, IEA based on Crhr2 (Rno)
- MTRR (5-methyltetrahydrofolate-homocysteine methyltransferase reductase): implicated, IAGP PMID:15612980
- LPL: marker via orthology, IEA based on Lpl (Rno)
- MSR1: marker, IEP PMID:17945237
- MTTP: implicated, IAGP PMID:15136504
- TNF: marker via orthology, IEA based on Tnf (Rno) | marker, IEP PMID:32178736
- MAP2K3 (mitogen-activated protein kinase kinase 3): implicated via orthology, IEA based on Map2k3 (Rno)
- ATG5: marker via orthology, IEA based on Atg5 (Rno)
- CYP11B1: marker via orthology, IEA based on Cyp11b1 (Rno) | implicated via orthology, IEA based on Cyp11b2 (Rno)
- ANXA2: marker via orthology, IEA based on Anxa2 (Rno)
- LYN: marker via orthology, IEA based on Lyn (Rno)
- PDE2A: marker via orthology, IEA based on Pde2a (Rno)
- ECE1: marker via orthology, IEA based on Ece1 (Rno)
- CACNA2D2: marker, IEP PMID:28469787 | marker via orthology, IEA based on Cacna2d2 (Rno)
- MIR221: marker, IEP PMID:29255073
- ADRB3: implicated, IAGP PMID:10421225; IAGP PMID:20536507
- LIPE: implicated via orthology, IEA based on Lipe (Rno)
- COL1A1: implicated via orthology, IEA based on Col1a1 (Rno)
- MAP1LC3B2: implicated via orthology, IEA based on Map1lc3b (Rno)
- AKAP5 (A-kinase anchoring protein 5): implicated, IDA PMID:11248077
- VCAM1: marker, IEP PMID:12172318
- FGF2: marker, IEP PMID:15451784 | marker via orthology, IEA based on Fgf2 (Rno)
- WWTR1: implicated via orthology, IEA based on yki (Dme)
- HDAC1: marker via orthology, IEA based on Hdac1 (Rno)
- MIR30A: marker, IEP PMID:23326547 | marker via orthology, IEA based on Mir30a (Rno)
- CTNND1: marker via orthology, IEA based on Ctnnd1 (Rno)
- CPB2: implicated, IAGP PMID:12624641
- CSRP3: marker via orthology, IEA based on Csrp3 (Rno)
- ACVR1B: marker via orthology, IEA based on Acvr1b (Rno)
- IGFBP3: implicated, IDA PMID:15521962
- VWF (von Willebrand factor): marker, IEP PMID:11864703
- MLXIP: implicated, IAGP PMID:23840567
- KAT2B (lysine acetyltransferase 2B): implicated, IAGP PMID:21062767
- TNNI1: implicated via orthology, IEA based on wupA (Dme)
- FKBP1B: marker via orthology, IEA based on Fkbp1b (Rno)
- COQ7: marker via orthology, IEA based on Coq7 (Rno)
- ADIPOQ: marker, IEP PMID:22207678; IEP PMID:22019747; IEP PMID:22053557
- GPX3: marker via orthology, IEA based on Gpx3 (Rno) | marker, IEP PMID:28298473
- CD44: marker via orthology, IEA based on Cd44 (Rno)
- MYH4 (myosin heavy chain 4): marker via orthology, IEA based on Myh4 (Rno)
- PIK3CD: implicated via orthology, IEA based on Pi3K92E (Dme)
- ABCC9: marker via orthology, IEA based on Abcc9 (Rno)
- ESR2 (estrogen receptor 2): implicated, IAGP PMID:16280269
- SLC6A4: implicated, IAGP PMID:10381332
- KCNJ11: marker via orthology, IEA based on Kcnj11 (Rno)
- PTK2B: marker via orthology, IEA based on Ptk2b (Rno)
- MIR126: marker, IEP PMID:27900989
- ATF3: implicated, IMP PMID:11485922
- TNNT2: implicated, IAGP PMID:16651346
- VLDLR: marker via orthology, IEA based on Vldlr (Rno)
- ATP5F1D (ATP synthase F1 subunit delta): marker via orthology, IEA based on Atp5f1d (Rno)
- ATP1A2: implicated via orthology, IEA based on Atp1a2 (Rno)
- SLC8A1: implicated via orthology, IEA based on Slc8a1 (Rno)
- PYGM: implicated via orthology, IEA based on Pygm (Rno)
- MMP2: marker via orthology, IEA based on Mmp2 (Rno)
- PRKD1: marker via orthology, IEA based on Prkd1 (Rno) | implicated, IMP PMID:16648482
- NPR1: marker via orthology, IEA based on Npr1 (Rno)
- IL33: implicated via orthology, IEA based on Il33 (Rno)
- SOD3: implicated via orthology, IEA based on Sod3 (Rno) | implicated, IDA PMID:16840738; IDA PMID:16014615; IAGP PMID:14662715
- MMP3: implicated, IAGP
- SOX6: implicated via orthology, IEA based on Sox102F (Dme)
- CD40: implicated via orthology, IEA based on Cd40 (Rno) | implicated, IAGP PMID:21091218
- NFATC4: implicated, IMP PMID:9568714
- PTEN (phosphatase and tensin homolog): implicated via orthology, IEA based on Pten (Rno)
- MFN1: marker via orthology, IEA based on Mfn1 (Rno)
- GLUL: implicated, IAGP PMID:26395743; IAGP PMID:23982368
- APOC3: implicated, IAGP PMID:17654446
- PLCD1: marker via orthology, IEA based on Plcd1 (Rno)
- NPPA: marker via orthology, IEA based on Nppa (Rno) | marker, IEP PMID:12916000; IEP PMID:26597775
- TLR2: implicated via orthology, IEA based on Tlr2 (Rno)
- HRAS: implicated via orthology, IEA based on Ras85D (Dme)
- ME1 (malic enzyme 1): marker via orthology, IEA based on Me1 (Rno)
- CD36: implicated via orthology, IEA based on Cd36 (Rno) | marker, IEP PMID:18067591 | marker via orthology, IEA based on Cd36 (Rno) | implicated, IAGP
- PTGS2: implicated via orthology, IEA based on Ptgs2 (Rno)
- APOB: implicated, IAGP PMID:9603795
- CPT1A: marker via orthology, IEA based on Cpt1a (Rno)
- ROCK1: implicated via orthology, IEA based on Rock1 (Rno)
- GH1: implicated, IDA PMID:20060348
- MRTFA: marker via orthology, IEA based on Mrtfa (Rno)
- CCR5: implicated, IAGP PMID:16055130
- ANKRD1: implicated via orthology, IEA based on Ankrd1 (Rno)
- SLC22A5: marker via orthology, IEA based on Slc22a5 (Rno)
- NPPC: marker via orthology, IEA based on Nppc (Rno)
- ATP2A3 (ATPase sarcoplasmic/endoplasmic reticulum Ca2+ transporting 3): implicated via orthology, IEA based on SERCA (Dme)
- MAPK8: marker via orthology, IEA based on Mapk8 (Rno)
- S100B: marker, IEP PMID:21663912
- TIMP4: marker via orthology, IEA based on Timp4 (Rno)
- ATG16L1: marker via orthology, IEA based on Atg16l1 (Rno)
- KCNN4: implicated via orthology, IEA based on Kcnn4 (Rno) | marker via orthology, IEA based on Kcnn4 (Rno)
- KCNA5: implicated via orthology, IEA based on Kcna5 (Rno)
- IRF8: implicated, IAGP PMID:23661672
- MAP2K7 (mitogen-activated protein kinase kinase 7): implicated via orthology, IEA based on hep (Dme)
- CYP1B1: implicated via orthology, IEA based on Cyp1b1 (Rno)
- SOX2: implicated via orthology, IEA based on Sox2 (Rno)
- PPARD: implicated via orthology, IEA based on Ppard (Rno)
- F5: implicated, IAGP PMID:19524925
- OPA1: marker via orthology, IEA based on Opa1 (Rno)
- HAND1: marker via orthology, IEA based on Hand1 (Rno)
- PLA2G7: marker, IEP PMID:15699277; IEP PMID:22024276
- EZH2: marker via orthology, IEA based on Ezh2 (Rno)
- DUSP1: marker via orthology, IEA based on Dusp1 (Rno)
- UTS2: marker, IEP PMID:16508659
- ADORA1 (adenosine A1 receptor): implicated via orthology, IEA based on Adora1 (Rno)
- KAT8: implicated, IMP PMID:24802406
- MAP1LC3B: implicated via orthology, IEA based on Map1lc3b (Rno)
- CYP1A1: marker via orthology, IEA based on Cyp1a1 (Rno)
- AMPD1: implicated, IAGP PMID:16875916
- BAK1 (BCL2 antagonist/killer 1): implicated via orthology, IEA based on Bak1 (Rno)
- GRK3: marker via orthology, IEA based on Grk3 (Rno)
- NR1H3: marker, IEP PMID:16252156; IEP PMID:19211025 | implicated, IAGP PMID:21903943
- LIFR: marker via orthology, IEA based on Lifr (Rno)
- TGFB1: marker via orthology, IEA based on Tgfb1 (Rno) | marker, IEP PMID:15938827
- CD247: implicated via orthology, IEA based on Cd247 (Rno)
- TWIST1: marker via orthology, IEA based on Twist1 (Rno)
- JUN: marker via orthology, IEA based on Jun (Rno)
- OAZ1: implicated, IAGP PMID:17761941
- HDAC8: marker via orthology, IEA based on Hdac8 (Rno)
- THBD: marker, IEP PMID:17200788
- CNOT8: implicated via orthology, IEA based on Pop2 (Dme)
- PARP2: marker via orthology, IEA based on Parp2 (Rno)
- PRKCZ: implicated via orthology, IEA based on Prkcz (Rno)
- MYH7: marker, IEP PMID:26597775 | marker via orthology, IEA based on Myh7 (Rno)
- RTEL1: implicated, IAGP PMID:30623606
- SIRT6: marker via orthology, IEA based on Sirt6 (Rno)
- PLAT: marker via orthology, IEA based on Plat (Rno)
- CCL2: marker via orthology, IEA based on Ccl2 (Rno)
- EPHX2: implicated, IAGP PMID:16595607
- CYP2C19: implicated, IAGP PMID:34384383
- RYR2: implicated, IDA PMID:8589694; IAGP | implicated via orthology, IEA based on Ryr2 (Mmu)
- RAPGEF3: marker via orthology, IEA based on Rapgef3 (Rno)
- HAS2: marker via orthology, IEA based on Has2 (Rno)
- THRA: marker via orthology, IEA based on Thra (Rno)
- THRB: marker via orthology, IEA based on Thrb (Rno)
- IL1B: implicated, IAGP PMID:15379752 | marker via orthology, IEA based on Il1b (Rno)
- YAP1: implicated via orthology, IEA based on yki (Dme)
- PTK2: marker via orthology, IEA based on Ptk2 (Rno)
- GSTM2: marker via orthology, IEA based on Gstm2 (Rno)
- F3: implicated, IMP PMID:12426405
- CACNA1G: marker via orthology, IEA based on Cacna1g (Rno)
- POSTN: marker via orthology, IEA based on Postn (Rno)
- XRCC3: implicated, IAGP PMID:29626209
- ACE: implicated, IAGP PMID:17625392; IAGP PMID:9488209; IDA PMID:15503682; 1 more | implicated via orthology, IEA based on Ace (Rno)
- CREM: implicated, IDA PMID:15569686
- TNNI2 (troponin I2, fast skeletal type): implicated via orthology, IEA based on wupA (Dme)
- CD40LG: marker, IEP PMID:20170788; IEP PMID:31624788 | marker via orthology, IEA based on Cd40lg (Rno)
- NDUFS3: marker via orthology, IEA based on Ndufs3 (Rno)
- XDH: implicated, IMP PMID:21719783
- COL3A1: marker via orthology, IEA based on Col3a1 (Rno)
- CNOT7: implicated via orthology, IEA based on Pop2 (Dme)
- TRPM4: marker via orthology, IEA based on Trpm4 (Rno)
- RYR1: implicated, IAGP PMID:21828061
- MIR146A: marker, IEP PMID:31866771
- CP: marker via orthology, IEA based on Cp (Rno)
- SMARCA4: marker via orthology, IEA based on Smarca4 (Rno)
- ATP5PF (ATP synthase peripheral stalk subunit F6): marker via orthology, IEA based on Atp5pf (Rno)
- RETN: marker, IEP PMID:15670203; IEP PMID:17175295
- GJA1: marker via orthology, IEA based on Gja1 (Rno)
- NQO1: marker via orthology, IEA based on Nqo1 (Rno)
- PPBP: marker, IEP PMID:17045893; IEP PMID:35734636
- UCP3: marker via orthology, IEA based on Ucp3 (Rno)
- ANXA5: marker via orthology, IEA based on Anxa5 (Rno)
- PRKCA: implicated via orthology, IEA based on Prkca (Rno)
- SRD5A1: marker, IEP PMID:12374776
- JUP: implicated, IAGP PMID:10902626
- PTN: marker via orthology, IEA based on Ptn (Rno)
- MPO: marker, IEP PMID:21226709
- HIF1A: marker via orthology, IEA based on Hif1a (Rno)
- ARNT: marker via orthology, IEA based on Arnt (Rno)
- LRP1: implicated, IAGP PMID:15121769
- SOX5: implicated via orthology, IEA based on Sox102F (Dme)
- PON2: implicated, IAGP PMID:9443862
- ACACB: marker via orthology, IEA based on Acacb (Rno)
- HCN4: marker via orthology, IEA based on Hcn4 (Rno)
- SLC39A12: implicated via orthology, IEA based on Slc39a12 (Rno)
- PON1: implicated, IAGP PMID:9215303 | marker, IEP PMID:19005291
- LOXL1: marker via orthology, IEA based on Loxl1 (Rno)
- MFN2: marker via orthology, IEA based on Mfn2 (Rno)
- CRP: marker via orthology, IEA based on Crp (Rno) | marker, IEP PMID:11739301; IEP PMID:21076530; IEP PMID:21794939 | implicated, IDA PMID:11857055; IDA PMID:18973750
- NFKBIA (NFKB inhibitor alpha): marker via orthology, IEA based on Nfkbia (Rno)
- CA9: marker via orthology, IEA based on Ca9 (Rno)
- STAR: marker via orthology, IEA based on Star (Rno)
- HSD11B1: implicated, IAGP PMID:21402901
- REN: marker via orthology, IEA based on Ren (Rno)
- PLTP: marker, IEP PMID:14695459
- DAB2IP: implicated, IAGP PMID:21444365
- RELA: implicated via orthology, IEA based on Rela (Rno)
- OPRD1: implicated via orthology, IEA based on Oprd1 (Rno)
- GCH1 (GTP cyclohydrolase 1): implicated, IAGP PMID:26232608
- HP: marker, IEP PMID:16673012
- IL18: implicated via orthology, IEA based on Il18 (Rno)
- GSK3B: implicated via orthology, IEA based on Gsk3b (Rno)
- AKT1: implicated via orthology, IEA based on Akt1 (Rno)
- LGALS2: implicated, IAGP PMID:17040205
- THBS1: marker via orthology, IEA based on Thbs1 (Rno)
- ADAM17: marker via orthology, IEA based on Adam17 (Rno)
- CS: implicated via orthology, IEA based on Cs (Rno)
- GNAI2: implicated via orthology, IEA based on Gnai2 (Rno)
- APOC2: implicated, IAGP PMID:7590197
- PLN: implicated via orthology, IEA based on Pln (Rno)
- DSG2 (desmoglein 2): marker via orthology, IEA based on Dsg2 (Rno)
- NR3C2: implicated via orthology, IEA based on Nr3c2 (Rno)
- ERBB2: marker, IEP PMID:15685397
- FXYD1: implicated via orthology, IEA based on Fxyd1 (Rno)
- PPARGC1A: implicated via orthology, IEA based on Ppargc1a (Rno)
- HCN2: marker via orthology, IEA based on Hcn2 (Rno)
- MET: marker via orthology, IEA based on Met (Rno)
- ITGA3: marker via orthology, IEA based on Itga3 (Rno)
- PIK3CB: implicated via orthology, IEA based on Pi3K92E (Dme)
- SCN5A: implicated, IAGP PMID:11786529

Shown not to apply (9):
- AGTR1 : not implicated, IAGP PMID:9857918
- APOA4 : not implicated, IAGP PMID:9013087
- APOC3 : not implicated, IAGP PMID:16321685
- CYP11B2 : not implicated, IAGP PMID:11275936
- ITGA2 (integrin subunit alpha 2)
- KCNJ8 : not implicated, IAGP PMID:12964027
- KCNMB1 (potassium calcium-activated channel subfamily M regulatory beta subunit 1): not implicated, IAGP PMID:16155733
- PHACTR1 : not implicated, IAGP PMID:28287809
- PON1 : not implicated, IAGP PMID:15214960

Identifier: DOID:114
Synonyms: cardiac disease; cardiac diseases; heart diseases
Parent terms: is a thoracic disease; is a cardiovascular system disease
Child terms with annotated genes: hereditary systemic amyloidosis 1 (1); cardiomyopathy (692); endocardium disease (19); pericardium disease (2); chronic atrial and intestinal dysrhythmia (1); FICUS syndrome (1); GM1 gangliosidosis type 1 (1); immunoglobulin light chain amyloidosis (3); agenesis of corpus callosum, cardiac, ocular, and genital syndrome (1); lethal congenital glycogen storage disease of heart (3); heart conduction disease (130); endocarditis (1); hypertensive heart disease (2); cystic echinococcosis (5); congenital heart disease (438); heart valve disease (261); congestive heart failure (289); Cardiac Arrhythmias (116); Cardiomegaly (276); Ventricular Outflow Obstruction (211); Myocardial Ischemia (477); heart aneurysm (2); toxocariasis (1)
